# ZIC5 (Zic family zinc finger 5)

Organism: Homo sapiens
Source: ChEA3 tissue library, adipose
Content: genes co-expressed with the factor in samples of this tissue

Co-expressed genes (300):
SKOR2, H4C12, RP11-181C21.4, RP11-452K12.6, ACTG1P18, RP11-727F15.14, RP11-397G5.2, SLC7A5P2, TCF21, FUT5, GDF15, GGN, RP4-756H11.4, MTND6P18, ZMAT5, CIMAP1A, RIMBP3, RP1-72E17.2, KRT8P9, RP11-494K3.2, ENTPD7, H3C4, LEKR1, FBXO46, PLA2G10,
FDPSP3, CDKN1A, URB1, BARX1, TIGD5, RP11-64B16.2, RP11-512N21.1, FDXR, PAPPA, GADD45A, PEDS1-UBE2V1, RP11-9M16.3, CLDN19, ATP5F1EP2, AP004290.1, OR11M1P, ZNF485, NCR3LG1, TFAP2E, NF2, RP11-613M10.8, PTCHD4, MUSK, AC067945.3, SLC10A1,
ZNF516, ITPRIP, PCDHGA4, ART1, AARS2, CLPB, RP11-49K24.6, LAMA1, ADGRF3, RP11-771F20.1, AEN, USP35, NFASC, KCNK1, CBX4, POLH, BBC3, ICAM4, TP53RK, ISCA1P1, RP3-431A14.4, AC138744.2, AL109923.1, PTGES, NKX3-2,
RNF225, RP11-80H5.5, RP11-267J23.1, RP11-589F5.4, IGFALS, OLAH, PHLDB3, PTPRN, NDUFA3P3, VPS18, ZNF8-ERVK3-1, CCDC134, B3GNT4, NUDT4B, NUDT4P2, ASCC3, SLC2A14, CLIP2, XYLT2, CYCSP45, DYRK3, ZNF3, SBF1, DDB1, ZNF526,
FRG2B, CTH, GPR78, PPP1R27, EEF1A1P32, FAM151A, HADHAP1, GXYLT2, TPGS1, HSPA8P9, NSFP1, KLHL26, OR10J8P, KDM5B, JMJD4, VWCE, PKD2L1, RP11-174F8.1, RPS11P5, POLR3D, SNPH, YARS2, RP11-680G24.4, MDM2, SNX19P2,
ARMC10P1, AL021546.6, SFXN1, TULP2, HSPA8P8, AC006355.3, PPP1R15A, EEF1A1P3, ELK1, H2BC27P, RPS10-NUDT3, HSPA4L, DUSP10, NRSN1, ALDH18A1, BICD1P1, TCAF1P1, UBASH3B, DDX31, WDR3, FOCAD, ATP5F1AP2, HPS6, THBS2, QPCTL,
KLHL11, PPP1R37, RP11-779O18.2, FERMT1, STK26, CTB-1048E9.7, LETM1P2, CASTOR2, GCAT, CPZ, FRRS1, RPS3AP44, AP000350.10, GAPDHP55, SUMO1P3, TMX2P1, DNAI3, C19orf67, OR55B1P, RRM2B, PNPO, CTD-2184D3.1, ZNF354B, TXLNA, APELA,
SLC39A9, GALK2, CRLF1, CABP7, ARGFX, EEF1A1P36, SLC19A2, NBAS, ATP5PD, ESRRA, RP11-430G17.1, KLHL15, ZNF79, SHC1, SEC23A, RP13-39P12.2, CLTCL1, TGIF2P1, ANKRD13B, UGT1A4, DNM1P47, TTLL12, WIPI1, ZNF672, DDX49,
CHST7, NUGGC, TMEFF1, FRMD8, WDR74, RP11-214O14.1, B3GNT9, ANKRD9, UQCRFS1P1, CTC-260F20.3, HSPA8P5, TRAF4, FBXO22, GNB1L, ZNF497, USP32, MAP1A, HSPA8P1, ACSF2, LSMEM2, RP11-831H9.11, RP11-462D18.2, RP11-343H5.4, GBF1, ADRA2C,
CLCA2, SLC25A15, FTH1P1, UGT1A5, HAGHL, RP1-273G13.1, MMP14, LARS2, EXOSC4, CENPBD2P, NDUFB1, TRIM35, HACD1, GOLGA2P4, RPS3AP49, KTI12, GLIS3, NALCN, POPDC3, TMEM101, ATP6V1A, CBX8, RP11-1012A1.4, PRKCG, SESN2,
IPPK, C5orf63, SIL1, RP11-728K20.1, PANX2, LIMS3, LRBA, WDR49, TTI1, RP11-234B24.6, POMK, RND3, CTD-3138B18.4, CCDC85B, MRPS36P1, CDHR5, DDB2, ZNF324B, SLC25A52, RPL7L1P3, ROS1, HEATR6, FCRLB, ZBTB3, YIF1B,
S1PR2, RPL31P3, POLR1E, ABHD8, ZNF771, RNF40, AC090625.1, SLC9A5, GCN1, YIF1A, RPS3AP6, FRMD5, OGFR, AKR7A2P1, METTL15P1, C1QBP, GAS2L2, CTC-454I21.3, FASTKD5, RP11-79P5.10, AC114755.7, AMBRA1, EARS2, MYO1E, MAP6D1
